Organism: Drosophila melanogaster
Source: FlyEnrichr library GO Biological Process GeneRIF Predicted zscore
Set type: genes predicted for the term from their co-expression with genes already linked to it

Genes (32):
- Polr2A (RNA polymerase II subunit A)
- dup (double parked)
- Cenp-C (Centromeric protein-C)
- mbt (mushroom bodies tiny)
- hang (hangover)
- msl-1 (male-specific lethal 1)
- elg1 (enhanced level of genomic instability 1)
- SoYb (Sister of Yb)
- dom (domino)
- dx (deltex)
- Blm (Bloom syndrome helicase)
- woc (without children)
- Mgtor (Megator)
- Pcl (Polycomblike)
- Nup358 (Nucleoporin 358kD)
- polybromo (polybromo)
- drosha (drosha)
- Bap170 (Brahma associated protein 170kD)
- Top1 (Topoisomerase 1)
- mod(mdg4) (modifier of mdg4)
- Hmr (Hybrid male rescue)
- hop (hopscotch)
- H (Hairless)
- nito (spenito)
- Sfmbt (Scm-related gene containing four mbt domains)
- ADD1 (ADD domain-containing protein 1)
- CoRest (CoRest)
- asp (abnormal spindle)
- stwl (stonewall)
- CycE (Cyclin E)
- Sas-4 (Spindle assembly abnormal 4)
- Nup153 (Nucleoporin 153kD)

Gene set: DNA methylation (GO:0006306)
